RREB1 (ras responsive element binding protein 1)
Homo sapiens, ChEA3 tissue library, circulatory

Content: genes co-expressed with the factor in samples of this tissue

Co-expressed genes (300):
RP11-307A17.2, ASPA, CROCCP3, TNRC6B, ZNF891, ADCY2, MDM4, SUZ12P1, ZNF8, ATXN3, FBXL20, GLB1L3, RPS6KA5, PDE6A, C15orf40, GPR83, ZNF445, CTD-2311M21.2, ZNF493, TMEM236, CATSPER2, ARIH1, SLC27A5, ZBTB25, SLC35E3,
AGO3, KIR3DX1, CYB5R5, SCAND2P, SLC30A2, CA5B, KANSL1, GADL1, STARD9, RPL32P3, MCF2L2, KLRD1, USP49, ZNF562, CTCFL, FAM221A, POU2F1, SFXN2, ANKRD20A19P, ACSF3, PIAS2, INO80D, HLA-DQA1, TOGARAM2, METTL21A,
C5AR2, WTIP, C4BPB, EXOSC6, SNX27, RP11-226E21.4, CCDC30, ZNF431, HOOK3, ZBTB20, LCN15, NIBAN3, NPFFR1, ZNF37BP, ZNF382, ZNF660, CD38, FOXP2, SAG, ZNF200, GPLD1, KAT6A, CSMD3, ZNF506, RP11-484L7.2,
GARNL3, AAK1, DMAC2L, ZNF440, ZNF611, ADGRF1, ZNF273, ASB3, TAS2R30, RC3H1, PDE1B, MMS22L, HACE1, KIAA0825, TCEANC2, ZNF347, ZNF383, HINFP, LRRC74B, TPCN2, HELB, KRABD5, HECA, ATXN7, AVL9,
TRIM73, NCOA1, ARL17B, PFN1P2, MBTD1, STXBP4, SLC24A4, CCDC125, WFDC1, RGMA, USF3, ACSM2B, ZNF546, HSD17B2, ZNF250, DLEU1, ZNF385D, ZNF788P, ZNF587, SLC14A2, WNT2B, MSL2, PCDHA4, PHC3, TSHZ2,
RBM12B, PTEN, GTF2IRD2, KMT2C, B4GALNT2, SLC71A3P, RP11-386I23.1, BMS1P1, LHFPL5, HAPSTR1, NANOG, UGT1A1, POU5F2, OPRD1, TTC7B, TRIM38, ARID1B, L3MBTL1, EYS, PRDM7, KCNV1, TMPRSS4, C12orf76, CA5A, AL023806.1,
CTD-2554C21.2, GPR155, EIF4E3, NFAT5, HSPBAP1, UBN2, RP11-124L9.2, TRMT9B, ZNF652, ZNF264, PHYKPL, PTBP2, OPRM1, AKR1B15, LRCH3, POLR2J3, LRRTM2, ZBP1, RP11-455G16.1, KCNE1, FAM227A, STAG3L5P, F2RL3, SMAD2, STK33,
GTF2IP12, RP11-10O17.1, ZNF708, ERVW-1, PGBD4, ABRAXAS1, RP5-1063M23.3, ZNF774, SLC4A5, ZNF566, ZNF224, ACSBG1, CAPS, ZNF527, DGKH, SPATA6L, LRIG2, SEC14L6, SYT15, ZBTB44, SLC25A16, SERPINA10, SEMA6A, SERINC5, KANSL1L,
TIGD1, CHRNA7, ZNF529, PLXDC1, SH3BP2, PATL2, HYCC2, XKR4, DELEC1, KYNU, DISC1, UNC80, INPP5B, CDKL5, MCM9, HMBOX1, BRWD1, SACK1F, ZNF713, FBXO24, ABHD12B, OLA1P3, ZBTB37, KCNJ13, ZNF665,
IGFL4, KLF8, ZDHHC15, C2orf81, AC008072.1, IKZF3, SMG1, N4BP2, ATAD2B, KCNB1, RP11-381O7.3, GOLGA2P5, ZNF101, RP11-848G14.5, ZNF780A, FGF13, SLC35A3, ACSM2A, FAM241A, UBE3D, MUC20, WHAMMP3, CFAP92, MTRFR, DNHD1,
RAD51D, IYD, FRRS1L, ALG10B, KDM7A, DENND6A, CFLAR, DDHD1, OCLN, SEPTIN14, TTC39B, SPDYE16, B3GAT1, SRGAP3, KCNA7, REPS2, AP4S1, CHRM5, AQP7, TCEANC, EFCAB6, TRAPPC3L, LRRC37BP1, VAV3, OMG,
APOL4, ZFP14, SPN, AC092881.1, KLHL33, LCOR, RP11-646I6.3, RSKR, SMAD4, GDAP2, PRRG4, RP11-308D16.2, ZNF780B, ZC3H11D, ETNK1, UBAP1L, C4orf36, SMYD4, TET2, NXNL2, EML6, CYB5R4, NPIPB4, QKI, PGBD2
